Organism: Homo sapiens
Source: ChEA3 tissue library, endocrine glands
Content: genes co-expressed with the factor in samples of this tissue

Co-expressed genes (300):
NLGN4Y, EXD1, BTF3L4P4, IFITM2, RP11-417J1.3, OR7E104P, OR5F1, CTD-3107M8.1, TEDDM2P, RP11-83M16.1, RPS20P5, KRTAP10-6, CBX1P3, MTND1P27, CIR1P1, RP11-368J22.2, RP4-654H19.2, RP11-777B9.4, MASP2, AC133141.1, RP4-603I14.3, RPL37P1, RP11-550C4.4, PPIAP27, DRD5,
MTND4P5, RPL17P26, OR1K1, MIX23P1, RP11-169K17.2, CBX1P1, CCR12P, FABP5P1, RP11-486O13.3, RPL35AP32, RP11-748L13.2, CH17-8C20.5, RP1-217P22.2, EIF4BP8, AC004980.8, MYL12BP1, PRSS59P, U66059.29, RP1-56K13.6, POTEB, SPCS2P1, RP11-126O22.9, RP11-813P10.2, RP11-748L13.7, IPPKP1,
PSMD8P1, PTGER4P2, CTD-2528L19.3, RP11-453D16.2, RP11-432F4.2, CFL1P6, OR52N4, PRR25, AC108448.2, TMEM270, RP11-380G5.3, RP11-404P21.8, RP11-8P13.1, SP3P, LLNLR-271C9.1, RNASE13, SNRPGP10, RPSAP66, GABRB1, RP11-365H23.1, RP11-172F4.2, SAGE4P, HNRNPA1P65, NIFKP3, RP4-725G10.3,
RP11-401N16.2, TWIST2, RHBDF1P1, RP11-49G2.4, ADH5P4, TXNDC2, RPS18P6, OTOG, RP11-167N24.3, DQX1, BOLA3P3, RPL17P25, RPL37AP1, AC080125.1, RAD23BP1, NTSR1, RPS27AP2, RP11-752P2.2, MTND4P4, AC004129.9, CALHM5, IGDCC3, CTD-2515H24.1, RPL12P15, RP1-140K8.2,
PPIAP23, CTB-31N19.4, SPDYE19P, RPL36AP29, CRTAM, AGGF1P8, TSGA10IP, OSTCP1, ACTG2, TCEANC2, CYP2AB1P, BOLA2P2, ARX, RPL7AP3, GS1-21A4.2, GPR141, RPS3AP43, MUCL1, ZNF426, LIPT1, RP11-298C3.2, RP11-629F19.1, ADAM8, PLA2G2D, PRDM14,
GLB1L3, RP11-597D13.7, MATN4, SYCE2, SLC27A5, RPGR, ALMS1P1, AL023806.1, ZNF92, AC004158.1, CINP, EID2B, RP4-781L3.1, RPL5P14, RP11-20I20.1, EYS, GPR63, RPL35P4, TSSK6, NDUFS2, GXYLT1P5, RP11-21G15.1, NUP210L, AC109829.2, RP11-342F17.2,
CNGA4, PABIR1, RP11-510M2.7, PI3, RP11-520H14.1, GATAD1, HNRNPA3P7, CYP4F8, RP11-318A15.7, PFN4, AF121897.4, RP11-221H10.2, SMIM12, LAMTOR3P2, VWA3B, RP11-305L7.5, RP11-346I3.2, OR7A17, DMC1, WASHC2FP, RP11-8J23.1, RP11-58E21.1, RP11-669B18.1, SNRPB2, RPL37AP8,
FLT3LG, TTLL2, NXNL1, RP11-390F4.2, DNAJC19P1, NPM1P31, RPS3AP14, RP11-603J24.7, RPL37P2, LRRC71, PMCHL1, HENMT1, FTH1P4, LDHBP1, RDH14, BLK, RP11-70F11.2, RP11-364M6.1, AC138517.6, RP11-484L7.2, RP11-398J16.1, PKMYT1, GIPR, RP11-379B18.1, ANKRD13C-DT,
MEX3A, NXPE4, SYT3, ACTR3B, AC008810.1, AL135745.1, FUT2, PFN1P11, ZNF726, PGM2, CMC2, RPL21P42, RPL6P8, RP11-722G7.1, EXO5, RP11-378G13.2, CTD-2568A17.1, STRC, TTC16, JPH4, RTN4IP1, NFE2L3P1, MYO16, CTD-2207O23.10, EIF5AL1,
RP11-407P18.1, PCDH11Y, USP51, MLC1, GGNBP2, CTC-329H14.1, FAM153CP, SAMM50, CDC7, BMS1P17, PCDHB13, WASHC2EP, RPSAP36, DYNLT4, GTSF1, SPDYE9, LGALS9C, RP11-728C8.1, SGK3, RP11-438L7.3, DCDC1, ANXA8, GATA4, YWHAZP2, RPS11P6,
ZNF141, C19orf47, C4orf36, ASB10, TRIM73, ZNF93, NIM1K, CATSPERG, TZMP1, HARBI1, BRDT, UBE2V1P2, GDPD2, YWHAZP3, PRKN, CTD-3214H19.12, HNRNPA1P56, KRT18P60, GABRG3, MAP1A, SLC36A2, TBCB, TSLIG3C, ACTBP2, FOXH1,
OR51E2, TLCD5, ACAP1, CYB5R5, RP11-165H4.2, VDAC1P4, GNPDA2, AC139143.2, GSTT4, CNOT8, RPL5P32, U2AF1L4, CARM1LP, SOX8, RPL35P2, AC111200.2, KATNAL1, MCOLN2, FAM169BP, CELA2A, CDNF, RP11-203I2.2, NYAP2, FTLP5, MND1

Transcription factor: ZNF548 (zinc finger protein 548)
